# pallium development

Organism: Mus musculus
Source: Gene Ontology annotations
Aspect: biological process
Evidence codes: IMP mutant phenotype

The process whose specific outcome is the progression of the pallium over time, from its formation to the mature structure. The pallium is the roof region of the telencephalon.

Genes annotated directly (3):
- Fgf8 (fibroblast growth factor 8): acts upstream of or within, IMP PMID:16613831
- Gli3 (GLI-Kruppel family member GLI3): acts upstream of or within, IMP (results in development of telencephalon) PMID:10409502
- Pax6 (paired box 6): acts upstream of or within, IMP (results in development of telencephalon) PMID:11124115

Further genes annotated to more specific terms (222):
Csf1r, Fktn, Caps2, Ulk4, Tra2b, Phactr1, Neurod1, Kcna2, Smo, Drd1, Prox1, Atg7, Bcan, Kif3a, Crkl, Tsku, Trp73, Rara, Bbs4, Ywhae, Alk, Bloc1s2, Grin3a, Celf1, Cep120,
Cdon, Reln, Dab2ip, Adat3, Ppp1r9b, Ptprs, Nars1, Nfix, Afdn, Rac1, Nefl, Pomgnt1, P2ry12, Bax, Nr2e1, Ascl1, Id4, Gabrb3, Ncapd3, Rhoa, Bloc1s6, Lamb1, Ezh2, Zbtb18, Eomes,
Abcc1, Bnip3, Dclk2, Tfap2c, Ogdh, Pofut3, Zmiz1, Bhlhe22, Gsk3b, Arx, Fezf2, Adat2, Fez1, Zic1, Col3a1, Adgrg1, Xrcc1, Atp1a3, Nf2, Dmd, Elp6, Bbs2, Sun1, Igf2bp1, Npy,
Uqcrq, Srgap2, Cdh2, Ncaph2, Psen1, Nr2f1, Cul5, Btg2, Mcph1, Mdga1, Zeb2, Slc38a2, Trappc9, Tubb2b, Mme, Syne2, Fos, Crk, Nf1, Sun2, Mdk, Srf, Ncapg2, Xab2, Dicer1,
Pten, Egfr, Nkx2-1, Kdm6b, Cx3cr1, Ccdc141, Robo1, Foxp2, Epha5, Gart, Cdk5, Pou3f3, Large1, Grin1, Wdr62, Wdr47, Emx2, Hdac1, Smc2, Mfsd2a, Slit2, Cfl1, Wnt3a, Lef1, Htr5a,
Tacc3, Pax5, Lrp8, Kcnq2, Eif2b5, Nsun5, Ccdc85c, Tuba1a, Tacc1, Pals1, Cdk5r2, Socs7, Casp3, Sox2, Dmrta2, Plxna3, Bmerb1, Mkks, Pex13, Atic, Slc32a1, Atg16l1, Disc1, Pou3f2, Sct,
Dlx2, Rnf7, Fbxw7as1, Pafah1b1, Foxg1, Atoh1, Srd5a2, Neurod6, Lypd6, Scn2a, Ncoa1, Atat1, Lhx2, Csnk2a1, Pianp, Zic3, Fbxo41, Plcb1, Lhx6, Kif14, Ndel1, Tubb2a, Atp2b4, Tacc2, Fgf13,
Mgarp, Ccdc39, Nde1, Btbd3, Bbs1, Fxr1, Dab1, Kcna1, Sema6b, Xrn2, Filip1, Kif26a, Lhx5, Nr4a3, Lmx1a, Vps13b, Bcas2, Usp9x, Fxr2, Rtn4, Pomt2, Hif1a, Lrp6, Dcx, Mboat7,
Ntrk2, Dixdc1, Hdac2, Ctnnb1, Efhc1, Smc4, Fbxo45, Fgfr1, Tbr1, Dlx1, Uba6, Fat4, Emx1, Tmem108, Akirin2, Slc2a1, Pex5, Tsc1, Kirrel3, Htr6, Aspm, Cdk5r1

Identifier: GO:0021543
Parent terms: is a animal gross anatomical part developmental process; part of telencephalon development
Child terms with annotated genes: hippocampus development (108); cerebral cortex development (148); pallium cell proliferation in forebrain (1)
